ANAPC10
Homo sapiens, miEAA, NPInter mature

microRNAs (16):
- hsa-miR-18b-5p
- hsa-miR-16-1-3p
- hsa-miR-338-3p
- hsa-miR-195-3p
- hsa-miR-1306-3p
- hsa-miR-6504-3p
- hsa-miR-374a-3p
- hsa-miR-1271-3p
- hsa-miR-4735-5p
- hsa-miR-493-5p
- hsa-miR-497-3p
- hsa-miR-15b-5p
- hsa-miR-18a-3p
- hsa-miR-374b-3p
- hsa-miR-424-5p
- hsa-miR-503-3p
